Organism: Canis lupus familiaris
Source: Gene Ontology annotations
Aspect: molecular function
Evidence codes: EXP inferred from experiment; IEA electronic annotation

Genes annotated directly (1):
- NUDT1: enables, EXP PMID:30304478; IEA

GO term: O6-methyl-dGTP hydrolase activity
Catalysis of the reaction O6-methyl-dGTP + H2O = O6-methyl-dGMP + diphosphate + H+.
Identifier: GO:0106433
Parent terms: is a hydrolase activity, acting on acid anhydrides, in phosphorus-containing anhydrides
